Regulatory T(Treg) cell, Breast, Triple-negative breast cancer
Homo sapiens, CellMarker 2.0

Cell Ontology: CL:0000815
Papers: Stromal cell diversity associated with immune evasion in human triple-negative breast cancer. The EMBO journal 2020 (PMID 32790115)
Tissue: Breast
Condition: Triple-negative breast cancer

Marker genes (2):
- BATF (basic leucine zipper ATF-like transcription factor): experiment (PMID 32790115)
- FOXP3 (forkhead box P3): experiment (PMID 32790115)
